# TG(20:1(11Z)/18:3(6Z,9Z,12Z)/18:4(6Z,9Z,12Z,15Z))

Organism: Homo sapiens
Source: Harmonizome dataset HMDB Metabolites of Enzymes
Set type: metabolite
Association: protein-metabolite associations by manual literature curation
Measurement: association by literature curation

Genes (34):
APOA1, APOA4, APOA5, APOB, APOC3, APOE, CD36, CEL, CES1, CETP, CPT1A, CPT1B, CPT2, DGAT1, DGAT2, LIPA, LIPC, LIPE, LIPF, LIPG, LPL, MGLL, MOGAT1, MOGAT2, MOGAT3,
MTTP, P4HB, PLB1, PNLIP, PNLIPRP1, PNLIPRP2, PNPLA3, PNPLA4, SLC27A1

Link: http://www.hmdb.ca/metabolites/HMDB50617
